Cell type: GABAergic neurons
Species: Homo sapiens
Database: PanglaoDB
Organ: Brain
Germ layer: Ectoderm

Canonical markers (13):
- SST (somatostatin)
- PAX2 (paired box 2)
- PVALB (parvalbumin)
- VIP (vasoactive intestinal peptide)
- SLC32A1 (solute carrier family 32 member 1)
- PARM1 (prostate androgen-regulated mucin-like protein 1)
- GAD2 (glutamate decarboxylase 2)
- MYBPC1 (myosin binding protein C1)
- SEMA3C (semaphorin 3C)
- GAD1 (glutamate decarboxylase 1)
- SLC6A1 (solute carrier family 6 member 1)
- TIPE3 (TNF alpha induced protein 8 like 3)
- DLX1 (distal-less homeobox 1)

Other markers (2):
GABBR2 GADD45B
